Compound: Afatinib
Species: Homo sapiens
Database: DSigDB
Evidence: text mining of abstracts

Genes named with it (10):
- DDR2 (discoidin domain receptor tyrosine kinase 2): PMID 20127143, 24386407, 23527257, 22436374, 23359171, 23948973
- EGF (epidermal growth factor): PMID 24085260, 24787964, 22763464, 21732753, 24357745, 24754585
- EGFR (epidermal growth factor receptor): PMID 23091447, 22888144, 23387505, 24332915, 22325357, 22281074
- ERBB2 (erb-b2 receptor tyrosine kinase 2): PMID 22888144, 24085260, 22325357, 21554040, 20092908, 23610105
- ERBB3 (erb-b2 receptor tyrosine kinase 3): PMID 23982599, 24646054, 24754585, 22815900, 23506519, 23506556
- ERBB4 (erb-b2 receptor tyrosine kinase 4): PMID 23982599, 24646054, 23493883, 24844234, 24435321, 24086949
- HRAS (HRas proto-oncogene, GTPase): PMID 23610105, 20718710, 23572183, 22436374, 23036118, 21880790
- MET (MET proto-oncogene, receptor tyrosine kinase): PMID 21815704, 24790411, 20530710, 23873022, 24919575, 24889366
- MTOR (mechanistic target of rapamycin kinase): PMID 20103621, 21367530, 22006669, 22305205, 24574860
- PTEN (phosphatase and tensin homolog): PMID 23091447, 20718710, 22715590, 22436374, 23036118, 24574860
